# immunodeficiency 7

Organism: Mus musculus
Source: Alliance of Genome Resources disease annotations
Evidence codes: IEA electronic annotation

A T cell deficiency characterized by decreased or absent CD3+ T cells with TCR-alpha/beta expression, immune dysregulation, recurrent infections, and failure to thrive that has material basis in homozygous or compound heterozygous mutation in the TRAC gene on chromosome 14q11.2.

Associated genes (1):
- Trac (T cell receptor alpha constant): implicated via orthology, IEA based on TRAC (Hsa)

Identifier: DOID:0111977
Synonyms: IMD7; immunodeficiency 7, TCR-alpha/beta deficient; T-Cell Receptor-Alpha/Beta Deficiency; TCR-alpha/beta deficiency; TCR-alpha-beta-positive T-cell deficiency
Parent terms: is a autosomal recessive disease; is a T cell deficiency; is a leukocyte disease
